# regulation of peptide hormone secretion

Organism: Mus musculus
Source: miEAA, miRPathDB GO Biological process mature

microRNAs (5):
mmu-miR-463-3p mmu-miR-3074-1-3p mmu-miR-151-3p mmu-miR-378b mmu-miR-206-3p
